# RL952 ENDOMETRIUM

Organism: Homo sapiens
Source: Enrichr library Cancer Cell Line Encyclopedia
Set type: genes highly expressed in a cancer cell line relative to other lines
Resource: https://portals.broadinstitute.org/ccle/home

Genes (92):
ABCA17P, ADGRG7, ANKRD2, ARL4D, ART4, ARTN, ASCL2, C20orf144, CERS1, CFAP206, CFHR2, COL23A1, CSF2RA, CYP1A1, CYP24A1, CYP4Z1, DEFB1, DLX3, EXD3, GDPD3, GRAMD2A, GSC, H19, HBQ1, HES2,
HSD17B2, IVL, JMJD7, KANK4, KAZN, KLF14, KLHL35, KRT13, LAMB4, LINC00574, LOC100130452, LOC100133991, LOC100505903, LOC100505905, LOC100506439, LOC100506696, LOC100506880, LOC100507054, LOC100507263, LOC338739, LOC440117, M1AP, NDST1, NEXMIF, NRXN2,
OLFM4, OLR1, OTX1, PADI3, PAQR7, PAX1, PBOV1, PCDH1, PLEKHH3, PLXDC2, PRDM6, PSORS1C3, RAB9A, RAPGEF3, RERG, RHBDL2, RIPK4, RNASE7, RYR1, S100A8, S100A9, S1PR5, SCARA3, SCIN, SLC2A9,
SLC38A7, SNN, SP6, SPRR3, SYCE2, SYT8, TDRP, TINCR, TMEM52B, TNNI2, TRPV6, VENTXP1, VGLL1, WDR97, WNT4, WNT7B, ZDHHC1
